# response to amitrole

Organism: Homo sapiens
Source: Gene Ontology annotations
Aspect: biological process
Evidence codes: IEA electronic annotation

Any process that results in a change in state or activity of a cell or an organism (in terms of movement, secretion, enzyme production, gene expression, etc.) as a result of an amitrole stimulus.

Genes annotated directly (1):
- CAT (catalase): involved in, IEA

Identifier: GO:0072722
Synonyms: response to 3-amino-1,2,4-triazole
Parent terms: is a response to nitrogen compound
